# Acanthosis

Organism: Homo sapiens
Source: DisGeNET, all sources
Class: Finding

Score 0.1 to 0.3 (37):
AKT1, ALOX12B, ATP2A2, CAST, DSG1, DSP, EGFR, KDSR, GJA1, GJB3, IL1RN, JUP, KRT1, KRT10, KRT13, ENPP1, SERPINB8, TGM1, SERPINB7, CLDN1, CIB1, NLRP1, EXPH5, IL36RN, MBTPS2,
SMARCAD1, POGLUT1, ALOXE3, CARD14, AAGAB, GRHL2, WNT10A, CYP4F22, CERS3, KRT6C, NIPAL4, LIPN

UMLS: C0221270
